# HP_FUSION_OF_THE_LEFT_AND_RIGHT_THALAMI

Organism: Homo sapiens
Source: MSigDB 2026.2.Hs, Human Phenotype Ontology

Fusion of the left and right thalami. A developmental defect characterized by fusion of the left and right halves of the thalamus. [https://orcid.org/0000-0002-0736-9199]

Members (5):
- DCC (DCC netrin 1 receptor)
- EXOC2 (exocyst complex component 2)
- FAAP100 (FA core complex associated protein 100)
- PTCH1 (patched 1)
- TBC1D32 (TBC1 domain family member 32)

Exact source: HP:0010664
